Organism: Xenopus tropicalis
Source: Gene Ontology annotations
Aspect: biological process
Evidence codes: IBA biological aspect of ancestor; ISS sequence or structural similarity

Genes annotated directly (2):
- znf703 (zinc finger protein 703): acts upstream of or within, ISS
- tbcd (tubulin folding cofactor D): involved in, IBA

GO term: adherens junction assembly
The aggregation, arrangement and bonding together of a set of components to form an adherens junction. An adherens junction is a cell-cell junction composed of the epithelial cadherin-catenin complex at which the cytoplasmic face of the plasma membrane is attached to actin filaments.
Identifier: GO:0034333
Synonyms: adherens junction formation
Parent terms: is a cell-cell junction assembly; is a adherens junction organization
